GO term: transcription factor TFIIF complex
Species: Saccharomyces cerevisiae S288C
Database: Gene Ontology annotations
Description: A general transcription initiation factor which in humans consists of a heterodimer of an alpha and a beta subunit. Helps recruit RNA polymerase II to the initiation complex and promotes translation elongation.
Identifier: GO:0005674
Parent terms: is a RNA polymerase II transcription regulator complex; part of RNA polymerase II, holoenzyme
Aspect: cellular component
Evidence codes: IBA biological aspect of ancestor; IDA direct assay; IEA electronic annotation; IPI physical interaction

Genes annotated directly (4):
- SAS5 (Sas5p): part of, IBA
- TAF14 (TATA-binding protein-associated factor TAF14): part of, IDA PMID:12242279; IPI PMID:14749386; IDA PMID:15896708; IPI with TFG1 PMID:15896708; 2 more
- TFG1 (transcription factor IIF subunit TFG1): part of, IDA PMID:12242279; IPI PMID:14749386; IDA PMID:7995524; IBA
- TFG2 (transcription factor IIF subunit TFG2): part of, IDA PMID:12242279; IPI PMID:14749386; IDA PMID:7995524; IEA; 1 more
